Gene set: WDR1
Species: Homo sapiens
Database: Enrichr library huMAP
Set type: proteins that physically interact with the named protein or belong to its complex
Resource: http://proteincomplexes.org/

Genes (11):
CFL1 CFL2 FH HSD17B14 MYO5B MYO5C PLEKHG3 SORBS2 SSH2 TPI1 TWF1
